Set: pyramidal layer of taenia tecta
Species: Mus musculus
Database: Enrichr library Allen Brain Atlas
Set type: genes expressed above or below the brain average in a brain structure
Resource: http://www.brain-map.org/

Up-regulated or higher (301):
Inhbc, Gnpnat1, Tarbp2, HIST2H3A, Abcc6, Cysltr2, Smndc1, Dnajc19, Ccnyl1, Rdh12, Ralgps1, Hoxd13, Lipt1, Gadd45g, Kcng2, Cox15, Osbpl11, CHST6, Map2k2, Guf1, Eri1, Cdh16, Mmp21, Pik3ap1, Lyzl1,
Ptpn1, Ppp6c, Enpp4, Afm, Or4k1, Tekt3, Pan2, Fam180a, Tafa2, Cd180, Smtn, Prr15l, Fcer1g, C1qtnf3, Bet1, Mark4, Atf5, Bank1, Zdhhc11, Wnt5b, Adck5, Hars2, Tatdn3, Vgll1, Slc44a5,
Kank1, Asnsd1, Ccl5, Dcstamp, Atp5mc1, Ppfibp1, Alx3, Nup210l, Taar6, Nr0b2, Fbxo48, Aldh3a1, Cst6, Serpina5, Krt17, Marchf11, Rab39b, Acvr1c, Mettl5, Slc12a1, Bst1, Gk2, Sox17, Efhc2, S100a4,
Calr3, Cpsf4l, P2ry1, Matcap1, Lman1l, Kcnd1, Ptprg, Tm4sf20, Tcf15, OR1I1, Rabif, Nmur2, Nynrin, Ston1, Gprc5a, C12ORF60, Ly9, CCL13, Dusp2, Mdc1, Apold1, Gpr3, Or52b2, Sh3tc2, Slc40a1,
Fam161a, Pik3c2a, Heatr1, Isg20l2, Gal3st2, Tfpi2, Txndc17, Cspp1, Usp42, Il36a, C19ORF10, Lrrc25, Bbs1, Usp37, Zfp667, Itgb1bp2, Sit1, Baiap2l2, C2ORF50, Pcdha12, Nsun3, Mctp1, Pkp4, Sh2d6, Rapsn,
Ppara, Atg4a, Rbm19, Znhit2, Ttll6, Tpo, Asb15, C9ORF43, Ccar1, Emp1, Grk5, Slc38a5, Or1n2, Clhc1, Rest, Odad2, C11ORF91, Fscn2, AW554918, Ceacam19, Plb1, Tgds, Serpina12, Atpaf2, Sfrp4,
Tff3, Arrdc5, Pold1, Astl, Ston2, Hoxb4, Clrn3, Gtpbp4, Csn3, Lrrc15, Ifngr2, Aanat, Psma8, Vac14, Crip1, Gtf2h3, Dhrs9, Plch1, Clec4a2, Ptprh, Lilrb4a, Endog, Pgap1, Ptx4, Arid5a,
Slc25a21, Angptl4, Ankrd17, Or2t6, Slc49a4, Ocel1, Med21, Nipal3, Wif1, Sun3, Ppil6, Tmem82, Pus3, Gdpd4, Rnf183, Map3k2, Tmem69, Unc45b, Gkn1, Ambp, Or1q1, Gpr65, CYP2C9, Stx7, Gdpd3,
Ipo5, Ap1m2, Armc8, Kpna7, Frzb, Prf1, Slc22a2, Slc22a4, Tfap2e, Aspm, Mrgprd, Fut7, Ephx2, Hat1, Wdr25, Gzma, Ppp1r35, Aatf, Bace2, Tmem245, Wnt3, Figla, Cd19, Tdrd6, C18ORF21,
Ppp1r3d, Kcnk9, Serpinb13, Dut, Sema3a, Entpd8, Slc24a4, Pcdhgb1, Fgfbp1, Tceanc, Polr1h, Prg3, Sorbs3, Hes1, Slc22a14, Trmt1, Tshr, Lrch4, Igf1, Alpk1, Ripor3, Ftmt, Gabrr2, Cd274, Aqp8,
Slc13a1, Cbl, R3hdml, Cenpo, Asb11, Tent4b, Esr2, SLCO1A2, Tafa4, Slc39a2, Igsf1, Pglyrp3, Pnpla5, Hephl1, Arhgap42, Clcn2, Zfp518a, KIAA0040, Pm20d2, Ostn, Neurog2, Gstm1, A3galt2, Chmp6, Tex22,
Itgb3bp, Slco4c1, Mamstr, Cngb3, Vit, Tdrd7, Gjb4, Gdf15, Rims4, C9ORF116, Ing5, Slc45a2, STRA13, Chrna2, Rufy4, Elf3, OR8H1, Ltbp1, Metap1, Chrna10, Gbp2, Vsig2, Ddr2, Adamts13, Spata16,
Ccn3

Down-regulated or lower (300):
Acap1, Acer2, Actl9, Adcyap1, Adgrg2, Aen, Afp, Agtr2, Aldh18a1, Als2cl, Ampd2, Angpt2, Angptl1, Ankrd33, Ano10, Antxr1, Anxa10, Arhgap24, Arl6ip6, Arrdc2, Atg2a, Atp2a3, Atp6v1g3, Atp8b3, Bcl2l14,
C10ORF71, C16ORF70, C16ORF93, C1ORF194, C1ORF198, C1ORF50, C1qtnf12, C2cd3, C2ORF61, C5ORF22, C6ORF165, C6ORF211, C7ORF49, C7ORF55, C9ORF156, Ccdc33, Ccdc54, Ccdc63, Ccr7, Cd209a, Cdcp2, Cdh22, Cdk2ap1, Cecr2, Cenpl,
Cetn1, Chdh, Chrm2, Cimip2b, CLEC18B, Clic6, Cndp2, Cntln, Col4a4, Cpxcr1, Crisp1, Csrp3, Cxcr6, Cyp1a2, CYP4F2, Dbh, Dcun1d1, Ddx46, Def6, Dele1, Dennd2c, Dgkk, Dmc1, Dnajc12, Dnm3,
Dpp7, Dpy19l2, Dscc1, Dtx3l, Dydc1, Eci1, Edn3, Efcab9, Elmod2, Esrp2, Exosc4, Fam149a, Fam89a, Fanca, Fanci, Fbxo30, Fbxo40, Fcgbp, Fcrl1, Flnc, Foxr2, Fzd9, G6pc3, Ganc, Gas2,
Gcgr, Gcsh, Ggct, Ghr, Gjd2, Gnat3, Gpam, Gpld1, Gpr151, Gpr87, Greb1, Grhpr, Gsto2, Gtf2a1l, Guca1a, Has3, Hecw1, Herc6, Hmg20b, Hoxd3, Hps6, Hspb6, Htr4, Idi1, Ifng,
Igfals, Igfbp2, Il33, Il9r, Impg1, Itk, Itpkb, Izumo3, Jund, Kcnj10, Kcnrg, Kctd18, Kif26b, Klb, Klhl1, Klk8, Kmt5a, Krt34, Lamtor2, Lcat, Lcmt2, Lepr, Litaf, Lnx1, Lrg1,
Lrrc39, Lrrcc1, Lrrk1, Ltb4r1, M6pr, Gck, Mettl15, Mrgprf, Mrgprx2, Mrpl54, Mtbp, Mtmr2, Mtus1, Mzt1, Nagpa, Nfkbib, Nkapl, Nkpd1, Nlrc3, Nox3, Npl, Nudt12, Nudt17, Nup37, Oasl2,
Oca2, Ogg1, Olfm4, Or52j3, Otud7b, Oxnad1, Parp16, Pdcd1lg2, Pgap6, Pgm3, Phf10, Pigw, Pklr, Plcd1, Pld5, Plekha4, Pnpla3, Pnpla7, Poll, Popdc2, Pou2af1, Ppp1r14d, Prkd1, Prodh2, Prox2,
Prr15, Prss36, Pskh1, Psmb3, Ptpn22, Ptprcap, Rab9b, Rabl2, Rbm8a, Rel, Rfesd, Rnase6, Rnd1, Rnf170, Robo4, Rps13, Rras, Samd15, Sash3, Saxo4, Cd36, Scel, Scx, Sdsl, Septin6,
SERHL2, Sftpd, Sgo1, Sh2b2, Shbg, Shisal2b, Siae, Sla2, Slc29a4, Slc39a8, Slc3a1, Slc41a2, Slc4a2, Slc6a9, Slc7a10, Slco4a1, SLFN12L, Smc1b, Sncg, Snip1, Snx7, Snx9, Soat2, Sox21, Sp1,
Spef2, Spg7, Spink5, St6galnac1, Stard6, Stat4, Sytl1, T, Taf1c, Taf7l, Taok2, Tcf23, Tex11, Tgif1, Tgif2, Tmc5, Tmem150b, Tmem154, Tmem208, Tmigd1, Tmprss4, Tnni2, TPD52L3, Trim42, Trim65,
Tsfm, Tsga10ip, Tspan12, Tssk4, Ttc24, Ttll7, Txnl4a, Ubac1, Ube2r2, Ucp3, Upp1, Vsig1, Vwa3b, Wdr62, Wdr64, Wnt10b, Yars1, Yipf2, Yipf6, Zcwpw2, Zdhhc12, Zfp322a, Zfp326, Zfp92, Zscan10
